Organism: Homo sapiens
Source: miEAA, miRTarBase mature

microRNAs (21):
hsa-miR-1247-3p hsa-miR-1827 hsa-miR-1910-3p hsa-miR-219b-3p hsa-miR-2467-3p hsa-miR-302f hsa-miR-3612 hsa-miR-377-5p hsa-miR-4257 hsa-miR-4649-3p hsa-miR-4710 hsa-miR-4722-5p hsa-miR-4768-3p hsa-miR-6086 hsa-miR-650 hsa-miR-6511a-5p hsa-miR-6807-5p hsa-miR-6808-5p hsa-miR-6893-5p hsa-miR-7855-5p hsa-miR-940

microRNA set: GABRR2
